Organism: Bos taurus
Source: Gene Ontology annotations
Aspect: biological process
Evidence codes: IBA biological aspect of ancestor; IEA electronic annotation

Genes annotated directly (3):
- RELA (RELA proto-oncogene, NF-kB subunit): involved in, IEA
- KPNA1 (karyopherin subunit alpha 1): involved in, IBA
- PRR7 (proline rich 7, synaptic): involved in, IBA

GO term: postsynapse to nucleus signaling pathway
The series of molecular signals that conveys information from the postsynapse to the nucleus via cytoskeletal transport of a protein from a postsynapse to the component to the nucleus where it affects biochemical processes that occur in the nucleus (e.g DNA transcription, mRNA splicing, or DNA/histone modifications).
Identifier: GO:0099527
Synonyms: postsynaptic signaling to nucleus
Parent terms: is a postsynaptic signal transduction
